Organism: Homo sapiens
Source: ChEA3 tissue library, prostate
Content: genes co-expressed with the factor in samples of this tissue

Co-expressed genes (300):
TRIM72, CTD-2521M24.4, C5AR2, SAG, ZBTB8B, ZNF527, ZNF556, ZKSCAN3, TRMT9B, NPFFR1, BCAS4, NMNAT1, PGBD4, CA5A, TMEM266, CSF2RA, TCF23, TCEANC2, C2orf81, ZNF713, OR7D2, CACNA1A, RNF125, ZNF665, ZNF674,
KIF6, MRPS17P1, ZNF788P, ZNF8, ZNF347, MEFV, ZNF554, TSLIG3C, ZNF101, PCDHB1, LRRC57, ZNF234, MOBP, CACNG8, IKZF3, P2RX5-TAX1BP3, SLC7A14, RP11-307A17.2, MORN3, DRAXIN, PDE4C, NANOG, PTGES3L, ALG14, ZNF70,
TRAPPC2, CTCFL, WDR31, DNAAF1, FAM227A, ST8SIA5, ZNF774, RILPL1, ZNF766, NKAP, ORAI2, FOXL2NB, USHBP1, CCR4, SLC28A2, INPP5B, ANKS4B, SLC24A4, OPRD1, HINFP, IL12RB1, SLC26A8, CHST6, NIBAN3, ZNF382,
ZNF829, TMEM236, ZNF793, ZNF570, DAPK2, F2RL3, KCNG4, CRPPA, TRIM73, GEMIN6, ZC3H12D, RP5-1000K24.2, ZNF506, RP11-111M22.2, CCL22, ZNF791, IDO2, MOGAT3, KIR3DX1, ZNF396, ZNF566, AP4S1, MYO15A, FCAR, RP11-15G8.1,
HCAR1, ATCAY, SLC60A2, CYB5R5, LYPD5, CFAP97D1, RPS6KA5, ZNF383, SPN, AC016712.1, TMEM105, SLC4A8, RHD, MAS1, ATP1A4, ZSCAN5A, PLA2G4C, GABPB2, CFAP92, CCDC30, FBXO48, ZNF169, CFAP74, ZNF835, LRTOMT,
MYCBPAP, RAD51D, LRRC74B, ABHD1, UPB1, ABCC9, SPMIP5, CRYBB2P1, TMEM116, GPR155, LRRD1, ZNF283, DRC8, ZNF850, TMEM192, ACKR2, RP11-286N22.8, TSPAN10, SCN3B, A1BG, CDC20B, DISP2, ZNF611, TAF8, RNFT2,
AMD1P4, IZUMO1, DDX25, SCRG1, LRRC2, TNFRSF9, ACSBG1, FRRS1L, MTO1, TLCD2, ABRAXAS1, CNR2, SLC36A2, FAAP24, CROCCP3, LINC02210, TRMT10B, DHODH, NR5A2, RBM22P2, LRMDA, ACBD7, HERC2P5, PRR19, ZFP82,
ZNF557, RPP14, LIN28A, RP11-2I17.1, C4orf36, HERC2P8, PPIL6, CCNB3P1, PCDHA4, KLHL6, C5AR1, ZNF284, DUSP28, HIF3A, BCL2L14, ZNF843, RP11-169L17.3, SVOP, AC156455.2, ZNF660, CFAP107, NEK5, ZNF844, SLC35E3, TCEANC,
BNIP3P28, LCTL, ADAM29, YWHAQP5, CORIN, CRX, FAM221A, SYNPO2L, GPALPP1, MCF2L2, RP11-551L14.4, EVI5, COL28A1, CYP20A1, ZBTB25, ZNF568, CD3G, SLC16A4, IZUMO2, AGO3, MACROD2, RP4-701O16.5, LAIR1, ZNF785, KLHL33,
PAAF1, HRH4, RP11-44D5.1, ZNF426, FFAR2, SYT5, ZNF273, ZFP14, ODF2L, EYS, PTGIR, CASP10, NQO2, AK9, TMEM213, AP003068.18, SPINK9, SLC1A6, RP11-586D19.1, GALR1, C2orf92, DMAC2L, RP11-74M13.4, TNIP3, ZNF208,
AICDA, HYKK, PDZD7, PKD1L2, TIPE3, SCAND2P, UBXN2A, STMND1, ABHD18, FAM47E, GOLGA6L22, ZNF90, XKR4, TSLIG1, CEP89, CTB-167G5.6, ZDHHC15, SGK3, AP1M1, TERB1, MTCO1P25, GPR137C, DLEU1, TYW5, DNAJC18,
CNDP1, NCMAP, KCTD19, ZNF891, OPA3, CA6, PSPN, SLC52A1, LLNLF-187D8.1, E2F3P2, NUGGC, ZNF200, ARL11, HAMP, PHACTR4, TOGARAM2, CTD-2245F17.3, ACTR3C, MPP4, LPO, ZNF329, SPATA17, RP11-1016B18.1, ZNF500, BEND2

Transcription factor: ZBTB8A (zinc finger and BTB domain containing 8A)
